Gene list: abnormal ventral striatum morphology
Species: Mus musculus (genes given as human orthologs)
Database: Harmonizome dataset MPO Gene-Phenotype Associations
Description: any structural anomaly of the regions of the nucleus accumbens and some nuclei of the olfactory tubercle that lie ventral to the anterior commissure (Mammalian Phenotype Ontology, MP_0004103)
Link: http://www.informatics.jax.org/searches/Phat.cgi?id=MP:0004103
Set type: phenotype
Association: gene-phenotype associations from phenotyping studies of knockout mice
Measurement: association by various assays depending on phenotype

Genes (7):
ARX, CD81, CLOCK, EBF1, GSX2, HTT, SOX1
